Golgi disassembly
Sus scrofa, Gene Ontology annotations

A cellular process that results in the breakdown of a Golgi apparatus that contributes to Golgi inheritance.

Identifier: GO:0090166
Synonyms: Golgi apparatus disassembly
Parent terms: is a Golgi organization; is a organelle disassembly; part of Golgi inheritance
Aspect: biological process
Evidence codes: IBA biological aspect of ancestor; IEA electronic annotation

Genes annotated directly (2):
- PLK3 (polo like kinase 3): involved in, IBA; IEA
- STX5 (syntaxin 5): involved in, IEA
